# protein transporter activity

Organism: Canis lupus familiaris
Source: Gene Ontology annotations
Aspect: molecular function
Evidence codes: IEA electronic annotation

Directly binding to a specific protein and delivering it to a specific cellular location.

Genes annotated directly (2):
- SORL1 (sortilin related receptor 1): enables, IEA
- ANK3 (ankyrin 3): enables, IEA

Further genes annotated to more specific terms (25):
- SEC61A2 (SEC61 translocon subunit alpha 2)
- A0A8I3MH63
- SEC63 (SEC63 homolog, protein translocation regulator)
- LOC100855486 (mitochondrial import receptor subunit TOM22 homolog)
- SEC61B (SEC61 translocon subunit beta)
- LOC119881676 (protein transport protein Sec61 subunit gamma-like)
- ABCA1 (ATP binding cassette subfamily A member 1)
- TOMM40L (translocase of outer mitochondrial membrane 40 like)
- TOMM40 (translocase of outer mitochondrial membrane 40)
- SEC61A1 (SEC61 translocon subunit alpha 1)
- PEX14 (peroxisomal biogenesis factor 14)
- A0A8I3QGS6
- PEX13 (peroxisomal biogenesis factor 13)
- SEC62 (SEC62 homolog, preprotein translocation factor)
- TMED10 (transmembrane p24 trafficking protein 10)
- TIMM23 (translocase of inner mitochondrial membrane 23)
- BLOC1S3 (biogenesis of lysosomal organelles complex 1 subunit 3)
- TIMM17A (translocase of inner mitochondrial membrane 17A)
- TOMM22 (translocase of outer mitochondrial membrane 22)
- SEC61G (SEC61 translocon subunit gamma)
- TOMM70 (translocase of outer mitochondrial membrane 70)
- TOMM20L (translocase of outer mitochondrial membrane 20 like)
- TOMM20 (translocase of outer mitochondrial membrane 20)
- TIMM22 (translocase of inner mitochondrial membrane 22)
- A0A8I3S5W1

Identifier: GO:0140318
Parent terms: is a transporter activity
Child terms with annotated genes: transmembrane protein transporter activity (25)
